early infantile epileptic encephalopathy
Homo sapiens, Alliance of Genome Resources disease annotations

A neonatal period electroclinical syndrome that is characterized by tonic spasms and partial seizures.

Identifier: DOID:0050709
Synonyms: DEVELOPMENTAL ENCEPHALOPATHY WITH EPILEPSY; EARLY-INFANTILE DEE; early infantile epileptic encephalopathy with burst-suppression; EARLY INFANTILE EPILEPTIC ENCEPHALOPATHY WITH SUPPRESSION BURSTS
Parent terms: is a neonatal period electroclinical syndrome
Child terms with annotated genes: congenital disorder of glycosylation type IIm (1); developmental and epileptic encephalopathy 64 (2); developmental and epileptic encephalopathy 85 (1); developmental and epileptic encephalopathy 90 (1); multiple congenital anomalies-hypotonia-seizures syndrome 2 (1); developmental and epileptic encephalopathy 8 (1); developmental and epileptic encephalopathy 56 (1); developmental and epileptic encephalopathy 55 (1); developmental and epileptic encephalopathy 57 (1); developmental and epileptic encephalopathy 58 (1); developmental and epileptic encephalopathy 59 (1); developmental and epileptic encephalopathy 39 (1); developmental and epileptic encephalopathy 18 (1); developmental and epileptic encephalopathy 15 (1); developmental and epileptic encephalopathy 23 (1); developmental and epileptic encephalopathy 32 (1); developmental and epileptic encephalopathy 38 (1); developmental and epileptic encephalopathy 54 (1); developmental and epileptic encephalopathy 50 (1); developmental and epileptic encephalopathy 62 (1); developmental and epileptic encephalopathy 11 (1); Dravet syndrome (11); developmental and epileptic encephalopathy 44 (1); developmental and epileptic encephalopathy 47 (13); developmental and epileptic encephalopathy 63 (1); developmental and epileptic encephalopathy 40 (1); developmental and epileptic encephalopathy 45 (1); developmental and epileptic encephalopathy 24 (1); developmental and epileptic encephalopathy 65 (1); developmental and epileptic encephalopathy 19 (1); developmental and epileptic encephalopathy 60 (1); developmental and epileptic encephalopathy 51 (1); developmental and epileptic encephalopathy 61 (1); developmental and epileptic encephalopathy 37 (1); developmental and epileptic encephalopathy 4 (2); developmental and epileptic encephalopathy 31A (1); developmental and epileptic encephalopathy 5 (1); developmental and epileptic encephalopathy 14 (1); developmental and epileptic encephalopathy 3 (1); developmental and epileptic encephalopathy 49 (1); developmental and epileptic encephalopathy 41 (1); developmental and epileptic encephalopathy 21 (1); developmental and epileptic encephalopathy 27 (1); developmental and epileptic encephalopathy 13 (1); developmental and epileptic encephalopathy 66 (1); developmental and epileptic encephalopathy 43 (1); developmental and epileptic encephalopathy 48 (1); developmental and epileptic encephalopathy 16 (1); developmental and epileptic encephalopathy 17 (1); developmental and epileptic encephalopathy 29 (1); developmental and epileptic encephalopathy 28 (1); developmental and epileptic encephalopathy 25 (1); developmental and epileptic encephalopathy 42A (1); developmental and epileptic encephalopathy 52 (1); developmental and epileptic encephalopathy 46 (1); microcephaly, seizures, and developmental delay (1); developmental and epileptic encephalopathy 35 (1); developmental and epileptic encephalopathy 12 (1); developmental and epileptic encephalopathy 34 (1); developmental and epileptic encephalopathy 26 (1)
Evidence codes: IEA electronic annotation

Associated genes (16):
- ARX (aristaless related homeobox): implicated via orthology, IEA based on Arx (Mmu)
- CDK5RAP3 (CDK5 regulatory subunit associated protein 3): implicated via orthology, IEA based on cdkr-3 (Cel)
- DDRGK1 (DDRGK domain containing 1): implicated via orthology, IEA based on ufbp-1 (Cel)
- DNM1 (dynamin 1): implicated via orthology, IEA based on dyn-1 (Cel)
- DNM2 (dynamin 2): implicated via orthology, IEA based on dyn-1 (Cel)
- DNM3 (dynamin 3): implicated via orthology, IEA based on dyn-1 (Cel)
- GNAO1 (G protein subunit alpha o1): implicated via orthology, IEA based on goa-1 (Cel)
- GOT2 (glutamic-oxaloacetic transaminase 2): implicated via orthology, IEA based on Got2 (Mmu), got2a (Dre)
- IDH3A (isocitrate dehydrogenase (NAD(+)) 3 catalytic subunit alpha): implicated via orthology, IEA based on IDH2 (Sce)
- IDH3B (isocitrate dehydrogenase (NAD(+)) 3 non-catalytic subunit beta): implicated via orthology, IEA based on IDH1 (Sce)
- IDH3G (isocitrate dehydrogenase (NAD(+)) 3 non-catalytic subunit gamma): implicated via orthology, IEA based on IDH1 (Sce)
- RARS2 (arginyl-tRNA synthetase 2, mitochondrial): implicated via orthology, IEA based on MSR1 (Sce)
- SCN8A (sodium voltage-gated channel alpha subunit 8): implicated via orthology, IEA based on Scn8a (Mmu)
- STXBP1 (syntaxin binding protein 1): implicated via orthology, IEA based on stxbp1b (Dre)
- UBA5 (ubiquitin like modifier activating enzyme 5): implicated via orthology, IEA based on uba-5 (Cel)
- UFSP2 (UFM1 specific peptidase 2): implicated via orthology, IEA based on odr-8 (Cel)

Further genes annotated to more specific terms (110):
KCNT1, GRIN2D, TRAK1, CAD, WWOX, ARHGEF9, MDH1, CDK19, GABRA1, HNRNPU, PIGB, GLS, SIK1, UGP2, GABRB3, SCN7A, SLC35A2, SPTAN1, FGF4, FGF10, FGF12, SCN1B, SCN10A, UGDH, SCN11A,
RHOBTB2, FGF3, EEF1A2, DALRD3, KCNQ3, DMXL2, KCNA2, CUX2, RNF13, CACNA1E, SCN2A, CDK8, KCNQ4, SZT2, SLC1A2, CACNA1A, GABBR2, SLC25A12, PIGP, FGF16, TRAK2, DENND5A, FGF6, NECAP1, GLS2,
SMC1A, SCN3A, SLC25A22, SCN4A, ARV1, PIGQ, KCNQ2, SCN1A, RHOBTB1, GAD1, HCN1, HAP1, FGF22, GRIN2B, TBC1D24, KCNT2, PLCB1, CDKL5, PHACTR1, FGF19, MDH2, NEUROD2, EEF1A1P5, GABRG2, FGF13,
ADAM22, YWHAG, ALG13, PACS2, GABRB1, SCN5A, PNKP, NTRK2, EEF1A1, DOCK7, GUF1, FGF5, PIGA, SCN9A, SYNJ1, GABRA2, FRRS1L, ACTL6B, AARS1, PARS2, CNPY3, SLC13A5, KCNQ5, CPLX1, FGF11,
CYFIP2, KCNB1, GABRA5, ST3GAL3, STXBP2, SLC12A5, ITPA, AP3B2, FGF21, FGF7
